centriole-centriole cohesion
Bos taurus, Gene Ontology annotations

The cell cycle process in which the two centrioles within a centrosome remain tightly paired.

Identifier: GO:0010457
Parent terms: is a cell cycle process; part of centrosome cycle
Aspect: biological process
Evidence codes: IBA biological aspect of ancestor; IEA electronic annotation; ISS sequence or structural similarity

Genes annotated directly (3):
- CEP44 (centrosomal protein 44): involved in, IBA; ISS
- RTTN (rotatin): involved in, IBA
- SGO1 (shugoshin 1): involved in, IBA

Genes annotated directly: involved in, IEA (6):
- CEP135 (centrosomal protein 135)
- CEP250 (centrosomal protein 250)
- CEP68 (centrosomal protein 68)
- CNTLN (centlein)
- CROCC (ciliary rootlet coiled-coil, rootletin)
- NIN (ninein)
